Ganglioside GD2 (d18:1/16:0)
Homo sapiens, Harmonizome dataset HMDB Metabolites of Enzymes

Link: http://www.hmdb.ca/metabolites/HMDB04925
Set type: metabolite
Association: protein-metabolite associations by manual literature curation
Measurement: association by literature curation

Genes (39):
- PIGZ (phosphatidylinositol glycan anchor biosynthesis class Z (Gwada blood group))
- PIGY (phosphatidylinositol glycan anchor biosynthesis class Y)
- PIGK (phosphatidylinositol glycan anchor biosynthesis class K)
- PLEKHA8P1 (pleckstrin homology domain containing A8 pseudogene 1)
- PIGG (phosphatidylinositol glycan anchor biosynthesis class G (EMM blood group))
- PIGS (phosphatidylinositol glycan anchor biosynthesis class S)
- CD1C (CD1c molecule)
- PIGM (phosphatidylinositol glycan anchor biosynthesis class M)
- CD1E (CD1e molecule)
- CPTP (ceramide-1-phosphate transfer protein)
- B3GALT5 (beta-1,3-galactosyltransferase 5)
- PLEKHA8 (pleckstrin homology domain containing A8)
- GM2A (ganglioside GM2 activator)
- PIGW (phosphatidylinositol glycan anchor biosynthesis class W)
- PIGX (phosphatidylinositol glycan anchor biosynthesis class X)
- NPC2 (NPC intracellular cholesterol transporter 2)
- PIGA (phosphatidylinositol glycan anchor biosynthesis class A)
- PIGH (phosphatidylinositol glycan anchor biosynthesis class H)
- GLTP (glycolipid transfer protein)
- CD1B (CD1b molecule)
- PIGT (phosphatidylinositol glycan anchor biosynthesis class T)
- PIGC (phosphatidylinositol glycan anchor biosynthesis class C)
- CD1D (CD1d molecule)
- GPAA1 (glycosylphosphatidylinositol anchor attachment 1)
- LBP (lipopolysaccharide binding protein)
- CD1A (CD1a molecule)
- PIGO (phosphatidylinositol glycan anchor biosynthesis class O)
- PIGP (phosphatidylinositol glycan anchor biosynthesis class P)
- PIGU (phosphatidylinositol glycan anchor biosynthesis class U)
- B3GNT5 (UDP-GlcNAc:betaGal beta-1,3-N-acetylglucosaminyltransferase 5)
- PIGL (phosphatidylinositol glycan anchor biosynthesis class L)
- PIGQ (phosphatidylinositol glycan anchor biosynthesis class Q)
- GBA2 (glucosylceramidase beta 2)
- PIGB (phosphatidylinositol glycan anchor biosynthesis class B)
- GLTPD2 (glycolipid transfer protein domain containing 2)
- PIGF (phosphatidylinositol glycan anchor biosynthesis class F)
- GBGT1 (globoside alpha-1,3-N-acetylgalactosaminyltransferase 1 (FORS blood group))
- PIGV (phosphatidylinositol glycan anchor biosynthesis class V)
- PIGN (phosphatidylinositol glycan anchor biosynthesis class N)
